Organism: Rattus norvegicus
Source: miEAA, GO Annotations indirect mature

microRNAs (1):
- rno-miR-214-3p

microRNA set: generation of neurons (GO:0048699)
